Organism: Homo sapiens
Source: KEA3, PIPs library
Content: binding partners predicted by PIPs

Interacting proteins (8):
- CSK (C-terminal Src kinase)
- EFNA1 (ephrin A1)
- EFNA3 (ephrin A3)
- EFNA5 (ephrin A5)
- HCLS1 (hematopoietic cell-specific Lyn substrate 1)
- ICAM3 (intercellular adhesion molecule 3)
- SYK (spleen associated tyrosine kinase)
- WAS (WASP actin nucleation promoting factor)

Kinase: SRMS (src-related kinase lacking C-terminal regulatory tyrosine and N-terminal myristylation sites)
